Organism: Candida albicans SC5314
Source: Candida Genome Database phenotype annotations (part 3 of 3)

Genes whose perturbation gives this phenotype, continued:
- MNE1: null, homozygous diploid, classical genetics PMID:31239372
- ATP2: null, homozygous diploid, classical genetics PMID:29875745
- SMF12: null, homozygous diploid, classical genetics, mortality of 5% at day 1 where WT shows 100% PMID:38380913; null, homozygous diploid, classical genetics, median survival of 16 d compared to 8 d for wild type PMID:37363924
- VMA2: repressible, heterozygous diploid, classical genetics, repressing conditions (doxycycline) PMID:25038082
- SSN6: null, homozygous diploid, classical genetics PMID:12581357; overexpression, heterozygous diploid, classical genetics PMID:12581357
- VAM6: null, homozygous diploid, classical genetics, reduced penetration into human epithelial cells PMID:38755250; null, homozygous diploid, classical genetics, increased survival to at least 90% with reduced fungal kidney burden PMID:38755250
- SSQ1: repressible, heterozygous diploid, classical genetics PMID:28163187
- URA3: misexpression, heterozygous diploid, classical genetics, defect had originally been attributed to mutation of HWP1 PMID:15817775; null, homozygous diploid, classical genetics PMID:39115319; null, homozygous diploid, classical genetics PMID:16835826; 2 more
- FMP28: null, homozygous diploid, classical genetics, mutant infection leads to 60% survival compared to 100% mortality, along with reduced kidney burden PMID:40586563
- CTA8: reduction of function, homozygous diploid, classical genetics PMID:20817114
- POP2: null, homozygous diploid, classical genetics PMID:21299651
- CHS7: null, homozygous diploid, classical genetics PMID:16079341
- SFL2: null, homozygous diploid, classical genetics PMID:21205158; null, homozygous diploid, classical genetics, reconstituted human epithelium, capacity to damage human cells is decreased, and hyphal growth is not observed PMID:20023067
- SFL1: overexpression, heterozygous diploid, classical genetics PMID:17715361; null, homozygous diploid, classical genetics PMID:17715361
- CAALFM_C101140CA: null, homozygous diploid, classical genetics, displays colonization defects at days 12 and 16 PMID:39315809
- SDH8: null, homozygous diploid, classical genetics PMID:39403939
- CKA2: null, homozygous diploid, classical genetics, endothelial and oral epithelial cells, decreased capacity to damage cells PMID:16939537; null, homozygous diploid, classical genetics PMID:16939537
- SOD6: null, homozygous diploid, classical genetics PMID:42319782
- VMA6: null, homozygous diploid, classical genetics PMID:29522815
- NUO2: null, homozygous diploid, classical genetics PMID:25801605
- QCR7 (ubiquinol--cytochrome-c reductase subunit 7): null, homozygous diploid, classical genetics, 100% survival PMID:36923588
- SOH1: null, homozygous diploid, classical genetics PMID:22496666
- TOP1: repressible, heterozygous diploid, classical genetics PMID:9043115
- IRE1: null, homozygous diploid, classical genetics, lower fungal load at all time points tested PMID:40969430; null, homozygous diploid, classical genetics, no death in 14 days, with no kidney pathology PMID:40321158; reduction of function, heterozygous diploid, classical genetics PMID:33403715
- APM1: null, homozygous diploid, classical genetics PMID:40172223
- INT1: null, homozygous diploid, classical genetics, orally infected mice, antibiotic pretreatment, decreased cecal colonization PMID:10600356; null, heterozygous diploid, classical genetics, virulence is intermediate between that of the homozygous null mutant and wild type PMID:10444345; null, heterozygous diploid, classical genetics, orally infected mice, antibiotic pretreatment, heterozygous null and reintegrant show decreased cecal colonization, similar to that by null mutant PMID:10600356; 3 more
- CHO1: null, homozygous diploid, classical genetics PMID:20132453; null, heterozygous diploid, classical genetics PMID:30693413
- ALS3: null, homozygous diploid, classical genetics PMID:33519792; null, homozygous diploid, classical genetics, oral epithelial cells, decreased capacity to damage cells PMID:19023418; null, homozygous diploid, classical genetics, reconstituted human buccal epithelium PMID:15256583; 2 more
- SDS22: overexpression, heterozygous diploid, classical genetics, inducing conditions (no met/cys) PMID:27328280
- TAF14: null, homozygous diploid, classical genetics PMID:32320659
- PPH21: null, homozygous diploid, classical genetics PMID:41011426
- PLB5: null, homozygous diploid, classical genetics, exhibits decreased organ colonization PMID:16759910
- CAALFM_CR07030CA: repressible, heterozygous diploid, competitive growth PMID:21135205
- NCS2: null, homozygous diploid, classical genetics, mutant fails to damage kidney or colon epithelial cells PMID:37462076
- SIT4: null, homozygous diploid, classical genetics PMID:31921090; null, homozygous diploid, classical genetics PMID:18708562; null, homozygous diploid, classical genetics PMID:14731272
- PHO23: null, homozygous diploid, classical genetics PMID:36152022
- UME6: null, homozygous diploid, classical genetics PMID:19054126; null, homozygous diploid, classical genetics PMID:18216277
- PHM7: null, homozygous diploid, classical genetics PMID:29866033
- MNN10: null, homozygous diploid, classical genetics PMID:27144456
- CAALFM_C110810WA: null, homozygous diploid, classical genetics PMID:31719181
- DFR1: repressible, homozygous diploid, classical genetics, repressible conditions (+doxycycline) PMID:32581079
- SET3: null, homozygous diploid, classical genetics PMID:34178723
- MIT1: null, homozygous diploid, classical genetics PMID:15347680
- XOG1: null, homozygous diploid, classical genetics, exhibits decreased brain colonization PMID:9308184
- RHD3: null, homozygous diploid, classical genetics PMID:20533408
- YHB5: null, homozygous diploid, classical genetics, slight decrease PMID:15189992
- BUD2: null, homozygous diploid, classical genetics, cultured oral epithelial cells, decreased hyphal penetration and capacity to damage cells PMID:18281602
- PMT1: null, heterozygous diploid, classical genetics, wild-type kidney colonization PMID:9694829
- PEX8: overexpression, homozygous diploid, classical genetics PMID:41874383
- HSP70: null, homozygous diploid, classical genetics, 20 g male BALB/c mice PMID:21085601; null, homozygous diploid, classical genetics, male BALB/c mice PMID:21085601
- MSI3: repressible, heterozygous diploid, classical genetics, repressive conditions, doxycycline PMID:22713118
- LEU2: null, homozygous diploid, classical genetics PMID:1879944
- BMH1: reduction of function, heterozygous diploid, classical genetics, macrophage killing is attenuated PMID:19372164
- PHO100: null, homozygous diploid, classical genetics PMID:19151328
- CSP37: null, homozygous diploid, classical genetics PMID:9244249
- PLD1 (phospholipase D): null, homozygous diploid, classical genetics, decreased organ colonization, despite wild-type intestinal colonization PMID:15552646
- LIP2: null, homozygous diploid, classical genetics PMID:36323314
- CEK1: null, homozygous diploid, classical genetics PMID:9596738; null, homozygous diploid, classical genetics, Galleria mellonella (Greater Wax Moth) larvae PMID:12381467; null, homozygous diploid, classical genetics PMID:9741091; 1 more
- TPK2: null, homozygous diploid, classical genetics, FaDu or OKF6/TERT-2 epithelial cells, decreased capacity to damage cells PMID:15760450; null, homozygous diploid, classical genetics PMID:15760450; null, homozygous diploid, classical genetics, partial reduction of virulence PMID:10652099
- MED7: null, homozygous diploid, classical genetics PMID:25375174
- CDC43 (protein geranylgeranyltransferase type I subunit): repressible, heterozygous diploid, classical genetics, repressible conditions (+doxycycline) PMID:31131706
- PEP8: null, homozygous diploid, classical genetics PMID:40172223
- HMA1: null, homozygous diploid, classical genetics PMID:38587411
- GYP1: reduction of function, homozygous diploid, classical genetics PMID:25326521
- ALS1: null, homozygous diploid, classical genetics, reconstituted human buccal epithelium PMID:15256583; null, homozygous diploid, classical genetics PMID:15042589; null, homozygous diploid, classical genetics, decreased virulence at early timepoints after infection, smaller infectious foci PMID:12183577; 4 more
- VPS51: null, homozygous diploid, classical genetics PMID:21998592; null, homozygous diploid, classical genetics, oral epithelial cells and vascular endothelial cells, decreased capacity to damage cells PMID:19700637
- HET1: null, homozygous diploid, classical genetics, BALB/c mice PMID:20543849
- DSE1: null, heterozygous diploid, classical genetics PMID:21760783
- GRP2: null, homozygous diploid, classical genetics PMID:29017767
- PFK1: null, homozygous diploid, classical genetics, both in mice and in RAW 264.7 macrophages PMID:41649875
- SPT20: null, homozygous diploid, classical genetics PMID:24732310
- RPF2: repressible, heterozygous diploid, competitive growth PMID:21135205
- SLA2: null, homozygous diploid, classical genetics, mild defect PMID:17241762
- YHB1: null, homozygous diploid, classical genetics PMID:16030247; null, homozygous diploid, classical genetics PMID:15189992
- SAM37: null, homozygous diploid, classical genetics PMID:22286093
- CAALFM_C111690WA: null, homozygous diploid, classical genetics, mutants have reduced capacity to damage oral epithelial cells PMID:22438810
- FET99: null, homozygous diploid, classical genetics PMID:33862618
- RHT1: null, homozygous diploid, classical genetics PMID:41105619
- TPS2: null, homozygous diploid, classical genetics PMID:11895938; null, homozygous diploid, classical genetics PMID:11988502
- RFX2: null, homozygous diploid, classical genetics PMID:19252121
- JLP12: null, homozygous diploid, classical genetics PMID:42003610
- EFH1: overexpression, heterozygous diploid, classical genetics, decreased colonization of mouse intestinal tract PMID:18069889
- VPS11: null, homozygous diploid, classical genetics, murine macrophage culture, decreased survival in the presence of macrophages; decreased ability to kill macrophages PMID:16215175; reduction of function, heterozygous diploid, classical genetics, decreased ability to kill murine macrophages; increased inviability upon macrophage engulfment PMID:16215175
- NUE1: null, homozygous diploid, classical genetics PMID:31239372
- FOX2: null, homozygous diploid, classical genetics, slight decrease PMID:19700635; null, homozygous diploid, classical genetics, slight decrease PMID:17158734; null, homozygous diploid, classical genetics, BALB/c mice PMID:16963628
- POL32: null, homozygous diploid, classical genetics, appears avirulent PMID:36601868
- NOT5: null, homozygous diploid, classical genetics PMID:12787355; null, homozygous diploid, classical genetics PMID:14500538
- ZRC1: null, homozygous diploid, classical genetics PMID:29727465
- DRG1: null, homozygous diploid, classical genetics, exhibits decreased kidney invasion PMID:17159222
- UBP8: null, homozygous diploid, classical genetics PMID:33010070
- NAG6: null, homozygous diploid, classical genetics PMID:12076781
- VPS28: null, homozygous diploid, classical genetics PMID:16299290
- TAC1: gain of function, homozygous diploid, classical genetics PMID:24243794
- GOA1 (Goa1p): null, homozygous diploid, classical genetics PMID:31239372; null, homozygous diploid, classical genetics PMID:19717740
- IRO1: null, homozygous diploid, classical genetics PMID:16237272
- CAS5: null, homozygous diploid, classical genetics PMID:40142575; null, homozygous diploid, systematic mutation set, Toll mutant D. melanogaster invasive infection PMID:19463063; null, homozygous diploid, classical genetics, Toll mutant D. melanogaster invasive infection PMID:19463063; 1 more
- SAP190: null, homozygous diploid, classical genetics PMID:31921090
- SAP10: null, homozygous diploid, classical genetics PMID:16269404; null, homozygous diploid, classical genetics, reconstituted human epithelium PMID:16269404
- VPS41: null, homozygous diploid, classical genetics, reduced penetration into human epithelial cells PMID:38755250; null, homozygous diploid, classical genetics, increased survival to at least 90% with reduced fungal kidney burden PMID:38755250
- SAP1: null, homozygous diploid, classical genetics, 8-fold reduction in the ability of C. albicans to enter the mouse brain after intravenous injection PMID:37819761; null, homozygous diploid, classical genetics PMID:9841840; null, homozygous diploid, classical genetics PMID:9284116; 3 more
- CPP1: null, homozygous diploid, classical genetics, exhibits decreased kidney colonization PMID:9398674; null, homozygous diploid, classical genetics, Galleria mellonella (Greater Wax Moth) larvae PMID:12381467
- NAG3: null, homozygous diploid, classical genetics PMID:12076781
- RPD31: null, homozygous diploid, classical genetics PMID:25601565
- YPP1: null, homozygous diploid, classical genetics PMID:35164565
- CNB1: null, homozygous diploid, classical genetics, accelerated disease resolution PMID:16923949; null, homozygous diploid, classical genetics, exhibits no kidney colonization PMID:12796287
- ENT2: repressible, homozygous diploid, systematic mutation set, under repressive condtions PMID:36809010; null, homozygous diploid, classical genetics PMID:34585966
- SAL6: null, homozygous diploid, classical genetics PMID:18708562
- CAALFM_C112680WA: repressible, heterozygous diploid, competitive growth PMID:21135205
- LIG4: null, homozygous diploid, classical genetics PMID:16299301; null, heterozygous diploid, classical genetics PMID:11119499; null, homozygous diploid, classical genetics PMID:11119499
- STT4: null, homozygous diploid, classical genetics PMID:35164565
- GUA1: null, homozygous diploid, classical genetics, completely avirulent PMID:20082641
- BNA4: null, homozygous diploid, classical genetics, mutants have reduced capacity to damage oral epithelial cells PMID:22438810
- FET34: null, homozygous diploid, classical genetics PMID:29030877; null, homozygous diploid, classical genetics PMID:23579686
- RFA2: reduction of function, heterozygous diploid, classical genetics PMID:25109320
- QDR3: null, homozygous diploid, classical genetics PMID:24621232
- CRZ1: null, homozygous diploid, classical genetics PMID:16468987
- MCP1: null, homozygous diploid, classical genetics PMID:41606468; null, homozygous diploid, classical genetics PMID:33633712
- CMP1: null, homozygous diploid, classical genetics, various mouse models PMID:16790813; null, heterozygous diploid, classical genetics, decreased kidney colonization; phenotype is intermediate between that of wild type and the homozygou PMID:12753189; null, homozygous diploid, classical genetics PMID:18708562; 1 more
- UBI4: null, homozygous diploid, classical genetics PMID:21269335
- RAD51: null, homozygous diploid, classical genetics, slower to succumb and 50% survival (0 for WT) PMID:37080389
- GAL1: null, homozygous diploid, classical genetics PMID:27614020
- ECM25: null, homozygous diploid, classical genetics, exhibits decreased kidney colonization PMID:18368314
- ATO5 (Ato5p): null, homozygous diploid, classical genetics PMID:26351284
- TEC1: null, homozygous diploid, classical genetics, G. mellonella infection PMID:20223293; null, homozygous diploid, classical genetics, decreased liver tissue invasiveness PMID:15039365
- ENG1: null, homozygous diploid, classical genetics, attenuated lethality in male mice PMID:34995333
- PUT1: null, homozygous diploid, classical genetics, assessed as % survival PMID:37917600
- GPR1: null, homozygous diploid, classical genetics PMID:15673611
- CAALFM_C104530CA: null, homozygous diploid, classical genetics, mutants have reduced capacity to damage oral epithelial cells PMID:22438810
- NAN1: repressible, heterozygous diploid, competitive growth PMID:21135205
- YPT72: null, homozygous diploid, classical genetics PMID:19364843; null, homozygous diploid, classical genetics, reduced penetration into human epithelial cells PMID:38755250; null, homozygous diploid, classical genetics, increased survival to at least 90% with reduced fungal kidney burden PMID:38755250
- SAP7: null, homozygous diploid, classical genetics PMID:16177393
- BMT1: null, homozygous diploid, classical genetics PMID:26389126
- SNF7: null, homozygous diploid, classical genetics PMID:16299290; null, homozygous diploid, classical genetics, nearly two logs less CFU/g tongue than wild type PMID:20581294
- LRO1: null, heterozygous diploid, classical genetics PMID:30693413
- VMA4: null, homozygous diploid, classical genetics PMID:31542189
- ICL1: null, homozygous diploid, classical genetics PMID:11452311; null, homozygous diploid, classical genetics PMID:16681837; null, homozygous diploid, classical genetics, slight decrease PMID:17158734; 5 more
- SPE1: null, homozygous diploid, classical genetics PMID:31719181
- APM4 (Apm4p): null, homozygous diploid, classical genetics, mortality reduced from 70% to 20% at 4 dpi PMID:41178127
- SLR1: null, homozygous diploid, classical genetics PMID:23381995
- PGA26 (Pga26p): null, homozygous diploid, classical genetics PMID:21439008
- ALS7: null, homozygous diploid, classical genetics PMID:39109867
- SUT1: null, homozygous diploid, classical genetics, attenuated for invasive infection
- TIP1 (transporter): repressible, heterozygous diploid, competitive growth PMID:21135205
- CDG1 (Cdg1p): null, homozygous diploid, classical genetics PMID:23417561
- NIK1: null, homozygous diploid, classical genetics PMID:10572127; null, homozygous diploid, classical genetics PMID:11270409; null, heterozygous diploid, classical genetics PMID:11270409
- VPS34: null, homozygous diploid, classical genetics, no kidney colonization observed PMID:11065354
- TPD3: null, homozygous diploid, classical genetics PMID:26991697
- GCS1: null, homozygous diploid, classical genetics, THP1 macrophage culture, decreased ability to lyse and kill macrophages PMID:20966090
- LYS4: null, homozygous diploid, classical genetics PMID:24898203
- YAK1: null, homozygous diploid, classical genetics PMID:38015416
- PLB1: null, homozygous diploid, classical genetics, delayed tissue invasion PMID:19839869; null, homozygous diploid, classical genetics, exhibits decreased kidney and brain colonization PMID:9748287; null, homozygous diploid, classical genetics PMID:11535799
- CAALFM_C107630WA: null, homozygous diploid, classical genetics PMID:32525871
- STP2: null, homozygous diploid, classical genetics PMID:24626429; null, homozygous diploid, classical genetics, impaired survival in RAW264.7, J774 A.1, and bone marrow-derived macrophages (BMDMs) PMID:40846842; null, homozygous diploid, classical genetics, prolonged survival past 21 days PMID:40846842
- ISW2: null, homozygous diploid, classical genetics PMID:42321418
- CRK1: null, homozygous diploid, classical genetics PMID:11073971
- HMG1: repressible, heterozygous diploid, competitive growth PMID:21135205
- ERG24: null, homozygous diploid, classical genetics PMID:11897574; repressible, heterozygous diploid, competitive growth PMID:21135205; null, homozygous diploid, classical genetics PMID:26231054
- NGG1: repressible, heterozygous diploid, competitive growth PMID:21135205
- CMI1: null, homozygous diploid, classical genetics PMID:39084229; reduction of function, homozygous diploid, classical genetics, point mutant phenocopies the null mutant, indicating that interactions are required PMID:39084229
- CSH1 (Csh1p): null, heterozygous diploid, classical genetics, virulence is intermediate between that of the homozygous null mutant and wild type PMID:15766793; null, homozygous diploid, classical genetics PMID:15766793
- ARL1: null, homozygous diploid, classical genetics PMID:28192532
- SPF1: null, homozygous diploid, classical genetics, reduced inflammatory response in in kidney, lower levels of cytokines, and absence of mortality PMID:40415905; null, homozygous diploid, classical genetics PMID:31719181; null, homozygous diploid, classical genetics PMID:22745267
- NRG1: null, homozygous diploid, classical genetics PMID:11532938; null, homozygous diploid, classical genetics PMID:19666778; overexpression, aneuploid, classical genetics PMID:17967861; 3 more
- GNA1: null, heterozygous diploid, classical genetics PMID:10878139; null, homozygous diploid, classical genetics, severely decreased virulence PMID:10878139; repressible, heterozygous diploid, classical genetics, after 24 h of repression by 25 ug/ml doxycycline, improved survival and delayed larval death PMID:41717330; 1 more
- IFF11: null, homozygous diploid, classical genetics PMID:17371861
- MDS3: null, homozygous diploid, classical genetics, mild defect PMID:17241762; null, homozygous diploid, classical genetics, endothelial cells, decreased capacity to damage cells PMID:16939537; null, homozygous diploid, systematic mutation set PMID:12524333
- CAALFM_CR05140WA: repressible, heterozygous diploid, competitive growth PMID:21135205
- GAL7 (UDP-glucose:hexose-1-phosphate uridylyltransferase): null, homozygous diploid, classical genetics PMID:27614020
- SOD1: null, homozygous diploid, classical genetics PMID:12427960
- ATP16: reduction of function, homozygous diploid, classical genetics PMID:34654833
- ATP18: null, homozygous diploid, classical genetics PMID:33269392
- BGL2: null, homozygous diploid, classical genetics, exhibits decreased kidney colonization PMID:9043114
- MCA1: null, homozygous diploid, classical genetics PMID:27815149
- SUR7 (Sur7p): null, homozygous diploid, classical genetics, J774A.1 murine macrophage cell-line, decreased killing of macrophages, MOI 2 PMID:20433738; null, homozygous diploid, classical genetics, mutant shows 54% higher larval survival than wild type PMID:38938278; null, homozygous diploid, classical genetics PMID:22202230
- YML6: repressible, heterozygous diploid, competitive growth PMID:21135205

Further genes annotated to more specific terms (3):
MNN24, NDU1, VPS15

Phenotype: virulence: decreased
The ability to cause disease in another organism.
Child terms with annotated genes: virulence: decreased (mannan) (1); virulence: decreased (fluconazole) (1); virulence: decreased (protamine A) (2)
